# 18637760-SuppTable2

Organism: Homo sapiens
Source: Harmonizome dataset GeneSigDB Published Gene Signatures
Set type: PubMedID
Association: gene-PubMedID associations by PubMedID of publication reporting gene signature
Measurement: association by data aggregation

Genes (40):
ACAN, AK4, AKAP19, ANKH, ANXA10, CADPS2, CNTNAP3, CRACR2A, CRISPLD1, DHRS3, DLX6, EBF1, EBF3, ENPP1, EPB41L4B, EPDR1, FGFR2, FNDC4, FOSB, GABRB1, GCNT1, GPX3, GREM2, HOXA3, ITGA11,
ITGA8, KIAA1671, MAFB, PDE4DIP, PLXNA4, SATB2, SHISAL1, SIPA1L2, SLC1A1, SOBP, SORBS2, TFPI, TRPV2, TXNIP, VEGFA

Study: PMID:18637760
Link: http://genesigdb.org/genesigdb/signaturedetail.jsp?signatureId=18637760-SuppTable2
